pharyngeal pouch 1
Danio rerio, ZFIN single-gene phenotypes, by affected structure or process

Most anterior pharyngeal pouch.

Identifier: ZFA:0001128
Synonyms: pharyngeal pouches 1
Parent terms: is a pharyngeal pouch
Aspect: zebrafish anatomy

Genes whose perturbation gives this phenotype (7):
- chd7 (chromodomain helicase DNA binding protein 7): (decreased amount) chd7<ck004a/ck004a> ZDB-PUB-180122-2
- edn1 (endothelin 1): (physical object quality) edn1<tf216b/tf216b> ZDB-PUB-000824-27
- fn1a (fibronectin 1a): (lacks parts or has fewer parts of type pharyngeal pouch 1) fn1a<tl43c/tl43c>; ha01Tg; vu234Tg (AB/TU) ZDB-PUB-220623-10
- foxi1 (forkhead box i1): (apoptotic process increased process quality) foxi1<hi3747Tg> ZDB-PUB-030425-24
- fras1 (Fraser extracellular matrix complex subunit 1): (morphology) fras1<te262d/te262d> (AB) ZDB-PUB-160608-1; (dorsal compartment morphology) fras1<b1048/b1048> (WIK/AB) ZDB-PUB-120718-19
- wls (Wnt ligand secretion mediator): (decreased object quality) AB + MO1-wls ZDB-PUB-150503-1
- wnt5b (wingless-type MMTV integration site family, member 5b): (decreased object quality) wnt5b<ti265/ti265> ZDB-PUB-150503-1
